# protein export from nucleus (GO:0006611)

Organism: Caenorhabditis elegans
Source: WormEnrichr library GO Biological Process GeneRIF
Set type: genes linked to the term through PubMed papers that mention both

Genes (45):
tank-1, daf-2, ocr-2, gcs-1, psa-3, unc-83, trx-1, lit-1, bar-1, npp-5, sys-1, sod-1, sta-1, hcp-4, jnk-1, hsp-16.2, pry-1, apr-1, cdc-14, grp-1, tcer-1, asm-3, atfs-1, npp-20, cul-4,
mdf-1, yap-1, pop-1, nrde-3, age-1, skn-1, crim-1, daf-16, wrm-1, myrf-2, myrf-1, unc-116, egl-4, lbp-5, pal-1, zfp-1, puf-8, pmk-1, clk-1, ooc-5
